GO term: acetylglucosaminyltransferase activity
Species: Sus scrofa
Database: Gene Ontology annotations
Description: Catalysis of the transfer of an N-acetylglucosaminyl residue from UDP-N-acetyl-glucosamine to a sugar.
Identifier: GO:0008375
Synonyms: GlcNAc transferase activity
Parent terms: is a UDP-glycosyltransferase activity; is a hexosyltransferase activity
Child terms with annotated genes: glucuronyl-galactosyl-proteoglycan 4-alpha-N-acetylglucosaminyltransferase activity (2); alpha-1,3-mannosylglycoprotein 2-beta-N-acetylglucosaminyltransferase activity (1); beta-1,3-galactosyl-O-glycosyl-glycoprotein beta-1,6-N-acetylglucosaminyltransferase activity (2); beta-1,4-mannosylglycoprotein 4-beta-N-acetylglucosaminyltransferase activity (1); N-acetylglucosaminyldiphosphodolichol N-acetylglucosaminyltransferase activity (1); N-acetyllactosaminide beta-1,6-N-acetylglucosaminyltransferase activity (2); alpha-1,3-mannosylglycoprotein 4-beta-N-acetylglucosaminyltransferase activity (3); alpha-1,6-mannosylglycoprotein 2-beta-N-acetylglucosaminyltransferase activity (1); N-acetyllactosaminide beta-1,3-N-acetylglucosaminyltransferase activity (6); phosphatidylinositol N-acetylglucosaminyltransferase activity (3); alpha-1,6-mannosylglycoprotein 6-beta-N-acetylglucosaminyltransferase activity (2); O-fucosylpeptide 3-beta-N-acetylglucosaminyltransferase activity (3); beta-1,3-galactosyl-O-glycosyl-glycoprotein beta-1,3-N-acetylglucosaminyltransferase activity (1); acetylgalactosaminyl-O-glycosyl-glycoprotein beta-1,6-N-acetylglucosaminyltransferase activity (1); lactosylceramide 1,3-N-acetyl-beta-D-glucosaminyltransferase activity (1); glucuronosyl-N-acetylglucosaminyl-proteoglycan 4-alpha-N-acetylglucosaminyltransferase activity (2); protein O-acetylglucosaminyltransferase activity (3)
Aspect: molecular function
Evidence codes: IBA biological aspect of ancestor; IEA electronic annotation

Genes annotated directly: enables, IEA (9):
B3GNT3 B3GNT4 B3GNT6 B3GNT7 HEXA LOC110256581 MGAT1 MGAT5 POMGNT1

Genes annotated directly: enables, IBA (11):
- GCNT3 (glucosaminyl (N-acetyl) transferase 3, mucin type)
- A0A287BBU6
- I3LC68
- B3GLCT (beta 3-glucosyltransferase)
- LOC100152566 (N-acetyllactosaminide beta-1,6-N-acetylglucosaminyl-transferase)
- EXTL1 (exostosin like glycosyltransferase 1)
- GCNT7 (glucosaminyl (N-acetyl) transferase family member 7)
- EXT1 (exostosin glycosyltransferase 1)
- EXT2 (exostosin glycosyltransferase 2)
- GCNT4 (glucosaminyl (N-acetyl) transferase 4)
- MGAT4D (MGAT4 family member D)

Genes annotated directly: enables, IBA; IEA (4):
MGAT4C, MGAT4A, MGAT4B, A4GNT

Further genes annotated to more specific terms (19):
- ALG13 (ALG13 UDP-N-acetylglucosaminyltransferase subunit)
- B3GNT2 (UDP-GlcNAc:betaGal beta-1,3-N-acetylglucosaminyltransferase 2)
- B3GNT5 (UDP-GlcNAc:betaGal beta-1,3-N-acetylglucosaminyltransferase 5)
- B3GNT8 (UDP-GlcNAc:betaGal beta-1,3-N-acetylglucosaminyltransferase 8)
- B4GAT1 (beta-1,4-glucuronyltransferase 1)
- EOGT (EGF domain specific O-linked N-acetylglucosamine transferase)
- EXTL2 (exostosin like glycosyltransferase 2)
- EXTL3 (exostosin like glycosyltransferase 3)
- GCNT1 (glucosaminyl (N-acetyl) transferase 1)
- LFNG (LFNG O-fucosylpeptide 3-beta-N-acetylglucosaminyltransferase)
- MFNG (MFNG O-fucosylpeptide 3-beta-N-acetylglucosaminyltransferase)
- MGAT2 (alpha-1,6-mannosyl-glycoprotein 2-beta-N-acetylglucosaminyltransferase)
- MGAT3 (beta-1,4-mannosyl-glycoprotein 4-beta-N-acetylglucosaminyltransferase)
- MGAT5B (alpha-1,6-mannosylglycoprotein 6-beta-N-acetylglucosaminyltransferase B)
- OGT (O-linked N-acetylglucosamine (GlcNAc) transferase)
- PIGA (phosphatidylinositol glycan anchor biosynthesis class A)
- PIGP (phosphatidylinositol glycan anchor biosynthesis class P)
- PIGQ (phosphatidylinositol glycan anchor biosynthesis class Q)
- RFNG (RFNG O-fucosylpeptide 3-beta-N-acetylglucosaminyltransferase)
